Organism: Bos taurus
Source: Gene Ontology annotations
Aspect: molecular function
Evidence codes: IBA biological aspect of ancestor

Genes annotated directly (1):
- NNMT: enables, IBA

GO term: nicotinamide N-methyltransferase activity
Catalysis of the reaction: S-adenosyl-L-methionine(1+) + nicotinamide = 1-methylnicotinamide + S-adenosyl-L-homocysteine.
Identifier: GO:0008112
Parent terms: is a N-methyltransferase activity; is a S-adenosylmethionine-dependent methyltransferase activity
